Signature: Lung_Singh04_53genes
Species: Homo sapiens
Database: GeneSigDB
Description: Table 2. Genes regulated by TFPI-2 expression in fibrosarcoma xenografts obtained from SCID mice + and - indicate increased and decreased mRNA levels  respectively; LIM  the Lin-1  IsI-1  and Mec-3 protein domain; COUP  chicken ovalbumin upstream promoter-transcription factors; TM7  transmembrane domain 7; gp200-MR6  a 200 000 Mr antigen detected by 
Tissue: Lung
Study organism: Human
Platform: affy_U133A
Source paper: PMID 14525759, Table21

Genes (49):
MTSS1, CDH2, PTPRU, DPT, FMNL1, PTK7, ADGRL4, VEGFC, COCH, CDCP1, CXCR4, LIG3, FBN1, KCTD12, FN1, TPD52L1, FLT1, BGN, SORT1, LHX6, CDA, JUP, CXCL8, LDB2, RECK,
PDLIM7, EDNRA, BMP4, S100A4, BACH1, PBX2, FARS2, EIF2AK2, EPHB6, VCAN, TNFAIP2, NOX4, NR2F1, APOBEC3G, LY75, PDGFA, AVEN, COL1A1, EEF1A2, HBE1, ZNF22, MAGEA1, ADAMTS2, OPHN1
